# cardiac arrest

Organism: Xenopus laevis
Source: Alliance of Genome Resources disease annotations
Evidence codes: IEA electronic annotation

A congestive heart failure characterized by a sudden stop in effective blood circulation due to the failure of the heart to contract effectively or at all.

Associated genes (17):
- acsl3.S (acyl-CoA synthetase long chain family member 3 S homeolog): implicated via orthology, IEA based on ACSL3 (Hsa)
- apob.S (apolipoprotein B S homeolog): marker via orthology, IEA based on APOB (Hsa)
- apob.L (apolipoprotein B L homeolog): marker via orthology, IEA based on APOB (Hsa)
- acsl3.L (acyl-CoA synthetase long chain family member 3 L homeolog): implicated via orthology, IEA based on ACSL3 (Hsa)
- ank2.S (ankyrin 2, neuronal S homeolog): implicated via orthology, IEA based on ANK2 (Hsa)
- il6.L (interleukin 6 L homeolog): marker via orthology, IEA based on IL6 (Hsa)
- ank2.L (ankyrin 2, neuronal L homeolog): implicated via orthology, IEA based on ANK2 (Hsa)
- ep300.S (E1A binding protein p300 S homeolog): marker via orthology, IEA based on EP300 (Hsa)
- kng1.S (kininogen 1 S homeolog): implicated via orthology, IEA based on KNG1 (Hsa)
- ppa1.S (pyrophosphatase (inorganic) 1 S homeolog): implicated via orthology, IEA based on PPA2 (Hsa)
- itgb3.L (integrin subunit beta 3 L homeolog): implicated via orthology, IEA based on ITGB3 (Hsa)
- adra2b.L (adrenoceptor alpha 2B L homeolog): implicated via orthology, IEA based on ADRA2B (Hsa)
- kng1.L (kininogen 1 L homeolog): implicated via orthology, IEA based on KNG1 (Hsa)
- il6.S (interleukin 6 S homeolog): marker via orthology, IEA based on IL6 (Hsa)
- ppa1.L (pyrophosphatase (inorganic) 1 L homeolog): implicated via orthology, IEA based on PPA2 (Hsa)
- ep300.L (E1A binding protein p300 L homeolog): marker via orthology, IEA based on EP300 (Hsa)
- adra2b.S (adrenoceptor alpha 2B S homeolog): implicated via orthology, IEA based on ADRA2B (Hsa)

Identifier: DOID:0060319
Synonyms: Asystole; asystoles; Cardiopulmonary Arrest; circulatory arrest; heart arrest
Parent terms: is a congestive heart failure
